Gene list: MP_ABNORMAL_KIDNEY_VASCULATURE_MORPHOLOGY
Species: Mus musculus
Database: MSigDB 2026.2.Mm, Mammalian Phenotype Ontology
Description: any structural anomaly of the network of tubes that carries blood through the organ of excretion
Exact source: MP:0000530

Members (72):
Bdkrb2 Lamc1 Ace Nos3 Lama5 Col4a5 Arhgdia Cfh Rrm2b Slc2a10 Foxc2 Wt1 Mark2 Ccn3 Col4a3 Slc14a2 Ptgis Ren1 Pecam1 Apoe Pkhd1 Mocos Pdgfb Crim1 Tfap2b
Clic5 Stox1 Bcam Pja2 Tcf21 Mgp Emcn Gdnf Fam20a Abcc6 Clu Plekhg5 Foxc1 Rgs2 Cxcr4 Agtr1a Fas Apela Actn4 Plvap Bcl2 Agt Mir204 Lefty1 Enpp1
Clcnkb Nphs2 Magi2 Ahr Traf3ip2 Col4a1 Fbln1 Pdgfrb Cd151 C3 Lcat Notch2 Mpv17 Bmp5 Fras1 Asb4 Ins2 Itga3 Myo1e Nfe2l2 Lmx1b Vegfa
